establishment or maintenance of cytoskeleton polarity involved in gastrulation (GO:0003380)
Drosophila melanogaster, FlyEnrichr library GO Biological Process GeneRIF Predicted zscore

Set type: genes predicted for the term from their co-expression with genes already linked to it

Genes (44):
- AGO1 (Argonaute-1)
- brat (brain tumor)
- chn (charlatan)
- CtBP (C-terminal Binding Protein)
- DCP2 (Decapping protein 2)
- Delta (delta)
- dlp (dally-like)
- EcR (Ecdysone receptor)
- ed (echinoid)
- emc (extra macrochaetae)
- Eph (Eph receptor tyrosine kinase)
- ewg (erect wing)
- fz (frizzled)
- fz2 (frizzled 2)
- grh (grainy head)
- Gug (Grunge)
- gukh (GUK-holder)
- Inx2 (Innexin 2)
- jing (jing)
- mirr (mirror)
- N (Notch)
- noc (no ocelli)
- numb (numb)
- Pc (Polycomb)
- PlexB (Plexin B)
- pon (partner of numb)
- Psi (P-element somatic inhibitor)
- pyd (polychaetoid)
- RhoGAPp190 (Rho GTPase activating protein p190)
- rump (rumpelstiltskin)
- S (Star)
- sdk (sidekick)
- seq (sequoia)
- shg (shotgun)
- stau (staufen)
- Sxl (Sex lethal)
- TBPH (TAR DNA-binding protein-43 homolog)
- ths (thisbe)
- Tnks (tankyrase)
- trn (tartan)
- Utx (Utx histone demethylase)
- wde (windei)
- Wnt5 (Wnt oncogene analog 5)
- zld (zelda)
